# TRERF1 (transcriptional regulating factor 1)

Organism: Homo sapiens
Source: ChEA3 tissue library, breast
Content: genes co-expressed with the factor in samples of this tissue

Co-expressed genes (300):
RP11-424C20.2, PLPP4, ADAMTSL1, ROR1, GAPDHP45, UGT2A2, RPL34P29, KRT8P19, PURA, AC093166.2, RPSAP66, BCAR1P2, RP1-159M24.1, SHC1P1, MRPS21P2, DAGLB, U51561.1, RP11-20P5.2, IMP3P1, IZUMO1R, OR7A18P, POM121L10P, AC068831.12, CTD-2555K7.3, FGFR3P1,
GYG1P1, RP5-998G20.1, RPSAP34, CICP7, DUSP8P2, RP11-345P4.11, OR51S1, MTND2P17, AC114814.2, NUS1P3, DPEP3, RP11-420L9.2, C10orf62, NPAP1P6, DMRTB1, GLUD1P3, RP4-562J12.1, ACTL7B, BMS1P8, ACNATP, OR2P1P, AC097523.1, AC138035.3, R3HDM4, OR10H1,
CLRN2, SPMAP1, PEAK3, GNAT1, AC002523.1, TMEM17, OR4A4P, NYX, PHOX2B, UBBP3, ECM1P2, LY6L, OR4B1, MARK2P17, FGF6, SLC4A9, RP11-344N17.6, IL17B, RP11-548K12.7, ZNF555, CH507-236L23.5, IFNA10, KRT74, AC062016.2, RP11-351O2.2,
RP11-963H1.1, TAAR2, LA16C-60H5.7, DRD3, GAPDHP23, CAPZA3, RP1-169K13.3, AC111200.7, OR2L1P, SERPINA2, RP11-570J4.2, TMEM229A, AC104131.1, GGTA2P, POU5F1P6, AC006130.4, SPATA31F2P, DMC1, OR6J1, KRTAP4-5, FATE1, SLC25A36P1, OR4G4P, GLTPD2, NTSR2,
LHFPL1, TAS1R2, RP11-6B19.3, LGI3, ALG1L15P, RBM8B, RP11-959I15.1, RPSAP15, AF238378.7, AC006022.4, RP11-548K12.6, RP11-29B11.5, KRTAP5-5, TRIM24, RP11-395C3.1, GAPDHP21, RP13-672B3.5, OR1A1, SERPINH1P1, RP11-417B4.3, KRTAP10-3, TNRC18P2, AC104308.2, IFNLR1, CICP19,
POM121L4P, SLAMF1, IGHVII-78-1, DNMBP, HNRNPA1P39, HIGD1AP14, RRP7A, RFKP2, CRLF2, TMEM235, RP11-810H18.1, CST13P, RPL18AP16, TMEM97P1, ASIC2, ULBP2, HMGB3P7, RUFY3, DHX16, RP11-116B19.2, DNAJB1P1, ZAN, PPP2R5D, KRTAP4-1, GPR83,
KLHL4, SETP4, AXL, LCN9, KRT27, AC013399.3, AC009518.2, MPC1L, KIR2DL2, REG1B, MAGEA10, DUSP8P1, CBFA2T2, CDNF, SALL4P6, RP4-654C18.1, GAPDHP48, AQP2, ATP4A, NKX2-3, MTCO1P52, OR2T27, GOLGA2P4, FRMD5, CTDP1,
RASA1, RP11-104G3.7, MAG, AC005722.4, SFPQP1, IL3, OR4A42P, RP11-1360M22.2, NCEH1, GRAMD4P6, SIGLEC21P, RP11-146E13.5, RPP25L, RP11-457I16.4, AC010240.3, RP11-356C4.6, BPIFB4, HMGN1P2, RP11-480N24.4, DENND1C, MRPS10, CHST11, CTD-2325A15.3, NR1H3, RP11-368P15.1,
CD2, RIBC1, PTP4A1P3, TRAM2, ADAD1, GLT6D1, GLUD1P2, ATOH7, TBL1X, TEX55, R3HDML, SSTR4, COL13A1, ZFAND3, TTBK1, TLE1P1, MED20, MUC17, NKX2-6, RPL7L1, AF196972.4, IMP3, ADAM8, MRGPRX3, RP11-492D6.3,
RP11-267M23.6, RP11-791G16.4, PRR13P3, HLA-J, CCRL2, BRPF3, AL022345.10, PGA5, MAPK14, RP11-24M17.5, PTPRJ, OR7A1P, E2F7, CCDC12, NF1P12, CTC-295J13.3, CLIC1, TOMM6, ADGRF5, HMGN2P40, IGKV2D-18, DXO, HPCAL1, TRIM39, CAPN14,
MYLKP1, SNX18P9, LIPM, PIGY, OR2L2, RP13-93L13.2, SMURF2, OR8G1, HMGA1, SIGLEC12, RP11-15K19.2, RPSAP40, SSX6P, UBR2, FKBP11, OTUB2, MAMLD1, MTCO2P16, SF3B5, KIFC1, RAB35, AC005336.5, CCN6, TOMM40L, CST4,
RP11-404G16.2, RPS15AP38, MICAL2, STAMBPL1, PGBD1, TRIP13, PDE4C, ETV1, OPN4, RP11-697N18.2, ZSCAN20, CTD-2200P10.1, RPL6P25, DEFA5, ZNF274, KLF2P1, CPOX, ACSL5, OR2A7, RPL12P20, PRSS36, ENO1, SORCS2, CTD-2509G16.3, VRTN
